# tail

Organism: Caenorhabditis elegans
Source: WormEnrichr library Anatomy GeneRIF Predicted zscore
Set type: genes predicted for the term from their co-expression with genes already linked to it

Genes (200):
jac-1, fln-2, syd-2, par-1, aat-3, hst-3.2, nlr-1, lrk-1, hlb-1, din-1, chd-3, mig-6, scd-1, unc-51, vab-10, mig-10, lin-59, ZK287.1, dex-1, cbp-1, dnbp-1, unc-73, sup-26, sax-7, nab-1,
egl-30, daf-3, aex-3, ztf-6, F26F12.3, gogo-1, ptp-3, toe-4, enpl-1, dpy-22, unc-82, sor-1, attf-4, dip-2, lin-17, apa-2, ncam-1, K09F5.6, miz-1, unc-112, cfi-1, wdr-62, F46H5.4, dlg-1, Y64G10A.7,
nsy-1, syg-1, toca-1, zfh-2, cls-3, hbl-1, chd-7, che-3, W03G11.4, ephx-1, grdn-1, syg-2, tub-2, lgl-1, cnt-2, unc-40, T28C6.7, bam-2, ced-11, slo-1, zfp-1, sma-9, jph-1, ddr-2, shn-1,
frm-3, rpm-1, ajm-1, R03H10.2, mig-15, ten-1, F25F8.1, sup-37, unc-44, cdh-4, unc-5, afd-1, cam-1, pat-2, zag-1, gap-2, bug-1, B0198.3, plx-1, uggt-1, R09E10.5, elks-1, dgn-1, lrch-1, dys-1,
cdh-5, mig-38, cdh-9, zoo-1, blmp-1, gei-4, C06B8.7, cst-2, unc-70, F33G12.6, wdfy-3, set-19, Y39G10AR.11, F39C12.1, tol-1, C46C2.2, unc-33, hsp-3, sdc-3, deb-1, egl-10, klc-2, W01C8.5, mtm-5, egl-19,
ttyh-1, sec-16A.2, frm-7, kpc-1, osg-1, myrf-2, mab-20, tln-1, unc-68, eps-8, D2005.6, clc-8, col-99, gck-4, atrn-1, atgp-1, dpy-21, jmjd-3.1, syd-1, F53B3.5, Y43F8C.3, magi-1, ldb-1, rga-9, set-16,
madd-2, pqn-65, rig-1, pac-1, lam-1, sax-3, ebax-1, lam-2, Y75B8A.6, fmi-1, coh-1, unc-83, gldi-9, lin-14, ncx-3, cdh-3, cdh-1, tag-278, plx-2, gei-8, clec-78, vab-1, F54C8.6, igcm-1, ctbp-1,
vab-3, lrp-2, chts-1, epi-1, ptrn-1, gpb-1, crb-1, hmr-1, F10G8.8, vav-1, sma-1, spc-1, fmil-1, dpy-27, max-1, hda-4, let-526, nid-1, alg-1, unc-53, ptp-1, frm-5.1, rbc-1, rsf-1, sdn-1
